GO term: peptidyl-cysteine methylation
Species: Homo sapiens
Database: Gene Ontology annotations
Description: The methylation of peptidyl-cysteine to form peptidyl-S-methyl-L-cysteine.
Identifier: GO:0018125
Parent terms: is a protein methylation
Aspect: biological process
Evidence codes: IDA direct assay

Genes annotated directly (1):
- RAB6A (RAB6A, member RAS oncogene family): acts upstream of or within, IDA PMID:11121396
